Gene set: PMC2949778__F1
Species: Homo sapiens
Database: Harmonizome dataset PFOCR Pathway Figure Associations 2024
Description: Folate metabolic pathway (Pathway Figure Optical Character Recognition, )
Study: PMC2949778
Link: https://pfocr.wikipathways.org/figures/PMC2949778__F1.html
Set type: pathway
Association: protein-pathway associations extracted from figures in published literature
Measurement: association by literature curation

Genes (7):
- RFC1 (replication factor C subunit 1)
- GART (phosphoribosylglycinamide formyltransferase, phosphoribosylglycinamide synthetase, phosphoribosylaminoimidazole synthetase)
- TYMS (thymidylate synthetase)
- MTHFR (methylenetetrahydrofolate reductase)
- CBS (cystathionine beta-synthase)
- MTR (5-methyltetrahydrofolate-homocysteine methyltransferase)
- MTRR (5-methyltetrahydrofolate-homocysteine methyltransferase reductase)
